# spermatogenic failure 28

Organism: Danio rerio
Source: Alliance of Genome Resources disease annotations
Evidence codes: IEA electronic annotation

A spermatogenic failure characterized by nonobstructive azoospermia and a Sertoli cell-only phenotype in testes that has material basis in homozygous or compound heterozygous mutation in the FANCM gene on chromosome 14q21.2.

Associated genes (1):
- fancm (FA complementation group M): implicated via orthology, IEA based on FANCM (Hsa)

Identifier: DOID:0111916
Synonyms: SPGF28
Parent terms: is a autosomal recessive disease; is a spermatogenic failure
